Signature: Intestine_Hasegawa02_63genes
Species: Homo sapiens
Database: GeneSigDB
Description: Table 2 Genes commonly down-regulated (Down) in intestinal gastric cancers a Gene functions were summarized from literature sources or according to LocusLink in NCBI (www.ncbi.nlm.nih.gov/LocusLink). b GeneBank accession number. c Median  25 and 75 percentile values of log2 transformed expression ratio of gastric cancer cases. d Permutational P values calculated as described previously (13) were indicated.
Tissue: Intestine
Study organism: Human
Platform: Custom cDNA Array
Source paper: PMID 12460921, Table21

Genes (52):
ADH1A, ADH1C, ALDH3A1, ALDOB, ANPEP, APOA4, APOB, ATP2A3, ATP4B, CA2, CBLIF, CDS1, CENPI, CLDN23, CRYM, CXCL17, CYP2C9, CYP3A5, CYP3A7, EEF1E1, EVL, FBP1, FCGBP, GKN1, GPAT3,
HCFC2, IGHM, KHK, KLF7, MAL, MGAM, MT1E, MTTP, MYO1A, NOS2, PGC, PLA1A, PXMP2, RAB32, RBP2, REG1A, RGMB, RNASE1, RP11-1280I22.1, SFTPC, SIDT2, STAM2, SURF4, TFF1, TFF2,
TMEM184C, TMT1A
